Organism: Homo sapiens
Source: miEAA, miRPathDB GO Biological process mature

microRNAs (34):
hsa-miR-497-5p, hsa-miR-135b-5p, hsa-miR-140-5p, hsa-miR-301b-3p, hsa-miR-205-5p, hsa-miR-199a-5p, hsa-miR-181a-5p, hsa-miR-101-3p, hsa-miR-200b-3p, hsa-miR-130a-3p, hsa-miR-199a-3p, hsa-miR-19a-3p, hsa-miR-196b-5p, hsa-miR-7159-5p, hsa-miR-630, hsa-miR-200a-3p, hsa-miR-21-5p, hsa-miR-128-3p, hsa-miR-296-5p, hsa-miR-200c-3p, hsa-miR-141-3p, hsa-miR-144-3p, hsa-miR-15a-5p, hsa-miR-424-5p, hsa-miR-34c-5p,
hsa-miR-582-5p, hsa-miR-668-3p, hsa-miR-214-3p, hsa-miR-363-3p, hsa-miR-499a-3p, hsa-let-7c-5p, hsa-miR-9-3p, hsa-miR-26a-5p, hsa-miR-130b-3p

microRNA set: regulation of heart growth
